Organism: Schizosaccharomyces pombe
Source: Gene Ontology annotations
Aspect: molecular function
Evidence codes: IBA biological aspect of ancestor; IEA electronic annotation; IMP mutant phenotype

Genes annotated directly (1):
- fbp1 (fructose-1,6-bisphosphatase Fbp1): enables, IMP PMID:2987220; IEA; IBA

GO term: fructose 1,6-bisphosphate 1-phosphatase activity
Catalysis of the reaction: D-fructose 1,6-bisphosphate + H2O = D-fructose 6-phosphate + phosphate.
Identifier: GO:0042132
Parent terms: is a sugar-phosphatase activity
